GO term: Wnt signaling pathway, calcium modulating pathway
Species: Sus scrofa
Database: Gene Ontology annotations
Description: A type of non-canonical Wnt signaling in which Wnt binding to its receptor on the surface of a target cell leads to an increase in intracellular calcium and activation of protein kinase C (PKC).
Identifier: GO:0007223
Synonyms: Wnt receptor signaling pathway, calcium modulating pathway; Wnt-activated signaling pathway, calcium modulating pathway
Parent terms: is a non-canonical Wnt signaling pathway
Aspect: biological process
Evidence codes: IEA electronic annotation

Genes annotated directly (2):
- WNT5A (Wnt family member 5A): involved in, IEA
- ME3 (malic enzyme 3): involved in, IEA
